GO term: positive regulation of dopamine uptake involved in synaptic transmission
Species: Macaca mulatta
Database: Gene Ontology annotations
Description: Any process that activates or increases the frequency, rate or extent of the directed movement of dopamine into a cell.
Identifier: GO:0051586
Synonyms: positive regulation of dopamine import involved in synaptic transmission; up regulation of dopamine uptake involved in synaptic transmission; up-regulation of dopamine uptake involved in synaptic transmission; upregulation of dopamine uptake involved in synaptic transmission
Parent terms: is a positive regulation of neurotransmitter uptake; is a regulation of dopamine uptake involved in synaptic transmission
Regulates: positively regulates dopamine uptake involved in synaptic transmission
Aspect: biological process
Evidence codes: IEA electronic annotation

Genes annotated directly (1):
- RAB3B (RAB3B, member RAS oncogene family): involved in, IEA
